# Salsalate Action Pathway

Organism: Rattus norvegicus
Source: SMPDB, Enrichment Map gene sets
Note: members projected from human orthologs

Genes (25):
Akr1c3, Alox12, Alox12b, Alox15, Alox15b, Alox5, Cbr1, Cyp2b2, Cyp2e1, Cyp2j4, Cyp2u1, Cyp4f17, Cyp4f18, Cyp4f4, Ephx2, Gpx1, Lta4h, Ltc4s, Prxl2b, Ptgds, Ptges, Ptgis, Ptgs1, Ptgs2, Tbxas1

Identifier: SMP0000707
